Phenotype: Focal cortical dysplasia type II
Species: Homo sapiens
Database: Human Phenotype Ontology gene annotations
Description: A type of focal cortical dysplasia that is characterized by disrupted cortical lamination and specific cytological abnormalities.
Identifier: HP:0032051
Parent terms: is a Focal cortical dysplasia
Child terms with annotated genes: Focal cortical dysplasia type IIa (2)

Genes with this phenotype in their diseases (4):
- DEPDC5 (DEP domain containing 5, GATOR1 subcomplex subunit): epilepsy, familial focal, with variable foci 1 (OMIM:604364, 4/7)
- MTOR (mechanistic target of rapamycin kinase): Focal Cortical Dysplasia of Taylor (OMIM:607341)
- TSC1 (TSC complex subunit 1): Focal Cortical Dysplasia of Taylor (OMIM:607341)
- TSC2 (TSC complex subunit 2): Focal Cortical Dysplasia of Taylor (OMIM:607341)

Further genes annotated to more specific terms (1):
- NPRL3 (NPR3 like, GATOR1 complex subunit)
